cellular response to extracellular stimulus
Homo sapiens, Harmonizome dataset GO Biological Process Annotations 2015

Any process that results in a change in state or activity of a cell (in terms of movement, secretion, enzyme production, gene expression, etc.) as a result of an extracellular stimulus. (Gene Ontology, GO_0031668)

Link: http://amigo.geneontology.org/amigo/term/GO:0031668
Set type: biological process

Genes (146):
- ATG12 (autophagy related 12)
- WNT2B (Wnt family member 2B)
- EIF2AK3 (eukaryotic translation initiation factor 2 alpha kinase 3)
- DSC2 (desmocollin 2)
- AIF1 (allograft inflammatory factor 1)
- NUAK2 (NUAK family kinase 2)
- COMT (catechol-O-methyltransferase)
- ATG4B (autophagy related 4B cysteine peptidase)
- ADORA2B (adenosine A2b receptor)
- PDK2 (pyruvate dehydrogenase kinase 2)
- WDFY3 (WD repeat and FYVE domain containing 3)
- SLC39A4 (solute carrier family 39 member 4)
- TCF7L2 (transcription factor 7 like 2)
- WDR45 (WD repeat domain 45)
- RRAGD (Ras related GTP binding D)
- IL15 (interleukin 15)
- LCN2 (lipocalin 2)
- GSDMD (gasdermin D)
- IFI16 (interferon gamma inducible protein 16)
- ASGR1 (asialoglycoprotein receptor 1)
- LYN (LYN proto-oncogene, Src family tyrosine kinase)
- ATG7 (autophagy related 7)
- MDM2 (MDM2 proto-oncogene)
- BECN1 (beclin 1)
- AQP2 (aquaporin 2)
- NUAK1 (NUAK family kinase 1)
- NBR1 (NBR1 autophagy cargo receptor)
- ASNS (asparagine synthetase (glutamine-hydrolyzing))
- SLC1A2 (solute carrier family 1 member 2)
- WDR45B (WD repeat domain 45B)
- MAP1LC3A (microtubule associated protein 1 light chain 3 alpha)
- SKP2 (S-phase kinase associated protein 2)
- BGLAP (bone gamma-carboxyglutamate protein)
- LDHA (lactate dehydrogenase A)
- SIPA1 (signal-induced proliferation-associated 1)
- ALB (albumin)
- UCP2 (uncoupling protein 2)
- BMPR2 (bone morphogenetic protein receptor type 2)
- ATG5 (autophagy related 5)
- ELAPOR1 (endosome-lysosome associated apoptosis and autophagy regulator 1)
- BCL2 (BCL2 apoptosis regulator)
- AKR1C3 (aldo-keto reductase family 1 member C3)
- MAP1LC3B2 (microtubule associated protein 1 light chain 3 beta 2)
- CDKN2B (cyclin dependent kinase inhibitor 2B)
- PMAIP1 (phorbol-12-myristate-13-acetate-induced protein 1)
- PDK4 (pyruvate dehydrogenase kinase 4)
- ATG2A (autophagy related 2A)
- NUDT1 (nudix hydrolase 1)
- CARTPT (CART prepropeptide)
- TXN2 (thioredoxin 2)
- MAX (MYC associated transcriptional regulator X)
- MYOD1 (myogenic differentiation 1)
- LEP (leptin)
- FADS1 (fatty acid desaturase 1)
- PRKAA1 (protein kinase AMP-activated catalytic subunit alpha 1)
- FOSL1 (FOS like 1, AP-1 transcription factor subunit)
- TP53 (tumor protein p53)
- SIRT2 (sirtuin 2)
- PCSK9 (proprotein convertase subtilisin/kexin type 9)
- TBL2 (transducin beta like 2)
- MYBBP1A (MYB binding protein 1a)
- PRKAA2 (protein kinase AMP-activated catalytic subunit alpha 2)
- DAP (death associated protein)
- FBXO22 (F-box protein 22)
- MAP1LC3B (microtubule associated protein 1 light chain 3 beta)
- FOS (Fos proto-oncogene, AP-1 transcription factor subunit)
- GLRX2 (glutaredoxin 2)
- RRAGC (Ras related GTP binding C)
- P2RX7 (purinergic receptor P2X 7)
- KLF10 (KLF transcription factor 10)
- RRAGA (Ras related GTP binding A)
- ACBD5 (acyl-CoA binding domain containing 5)
- WRN (WRN RecQ like helicase)
- AOC1 (amine oxidase copper containing 1)
- PICK1 (protein interacting with PRKCA 1)
- ULK1 (unc-51 like autophagy activating kinase 1)
- JUN (Jun proto-oncogene, AP-1 transcription factor subunit)
- SIRT1 (sirtuin 1)
- AXL (AXL receptor tyrosine kinase)
- GABARAPL2 (GABA type A receptor associated protein like 2)
- HIGD1A (HIG1 hypoxia inducible domain family member 1A)
- UCN3 (urocortin 3)
- CLN3 (CLN3 lysosomal/endosomal transmembrane protein, battenin)
- WNT9B (Wnt family member 9B)
- USP33 (ubiquitin specific peptidase 33)
- SFRP2 (secreted frizzled related protein 2)
- GAS6 (growth arrest specific 6)
- NR4A2 (nuclear receptor subfamily 4 group A member 2)
- ICAM1 (intercellular adhesion molecule 1)
- ATG4C (autophagy related 4C cysteine peptidase)
- COL1A1 (collagen type I alpha 1 chain)
- PIK3R4 (phosphoinositide-3-kinase regulatory subunit 4)
- ATG14 (autophagy related 14)
- DSPP (dentin sialophosphoprotein)
- ATF4 (activating transcription factor 4)
- CTSV (cathepsin V)
- SLC39A5 (solute carrier family 39 member 5)
- RRAGB (Ras related GTP binding B)
- TNC (tenascin C)
- HMOX1 (heme oxygenase 1)
- HFE (homeostatic iron regulator)
- RPTOR (regulatory associated protein of MTOR complex 1)
- PPARG (peroxisome proliferator activated receptor gamma)
- BHLHA15 (basic helix-loop-helix family member a15)
- UCN2 (urocortin 2)
- GAS2L1 (growth arrest specific 2 like 1)
- FOXA3 (forkhead box A3)
- AVPR1A (arginine vasopressin receptor 1A)
- RNASE4 (ribonuclease A family member 4)
- CDKN1A (cyclin dependent kinase inhibitor 1A)
- ATG2B (autophagy related 2B)
- GLUL (glutamate-ammonia ligase)
- HSPA5 (heat shock protein family A (Hsp70) member 5)
- CADPS2 (calcium dependent secretion activator 2)
- INHBB (inhibin subunit beta B)
- SFRP1 (secreted frizzled related protein 1)
- ITGA6 (integrin subunit alpha 6)
- TLE5 (TLE family member 5, transcriptional modulator)
- GCK (glucokinase)
- MAP1LC3C (microtubule associated protein 1 light chain 3 gamma)
- WIPI1 (WD repeat domain, phosphoinositide interacting 1)
- MTOR (mechanistic target of rapamycin kinase)
- ILRUN (inflammation and lipid regulator with UBA-like and NBR1-like domains)
- TNRC6A (trinucleotide repeat containing adaptor 6A)
- MYH13 (myosin heavy chain 13)
- SREBF1 (sterol regulatory element binding transcription factor 1)
- HDAC6 (histone deacetylase 6)
- ATG4A (autophagy related 4A cysteine peptidase)
- RRP8 (ribosomal RNA processing 8)
- FNIP1 (folliculin interacting protein 1)
- OPTN (optineurin)
- ATG4D (autophagy related 4D cysteine peptidase)
- WIPI2 (WD repeat domain, phosphoinositide interacting 2)
- DNAJC15 (DnaJ heat shock protein family (Hsp40) member C15)
- UPP1 (uridine phosphorylase 1)
- XBP1 (X-box binding protein 1)
- CPEB4 (cytoplasmic polyadenylation element binding protein 4)
- EIF2AK4 (eukaryotic translation initiation factor 2 alpha kinase 4)
- PIK3C3 (phosphatidylinositol 3-kinase catalytic subunit type 3)
- SLC2A1 (solute carrier family 2 member 1)
- WNT4 (Wnt family member 4)
- SQSTM1 (sequestosome 1)
- RALB (RAS like proto-oncogene B)
- SPHK1 (sphingosine kinase 1)
- FOXO1 (forkhead box O1)
- ITGB1 (integrin subunit beta 1)
